Organism: Drosophila melanogaster
Source: FlyEnrichr library GO Biological Process GeneRIF
Set type: genes linked to the term through PubMed papers that mention both

Genes (13):
- vtd (verthandi)
- 192347
- asp (abnormal spindle)
- su(Hw) (suppressor of Hairy wing)
- pita (pita)
- ens (ensconsin)
- Grip84 (Gamma-tubulin ring protein 84)
- san (separation anxiety)
- Mps1 (Monopolar spindle 1)
- mud (mushroom body defect)
- Orc4 (Origin recognition complex subunit 4)
- BubR1 (Bub1-related kinase)
- Nipped-A (Nipped-A)

Gene set: regulation of chromosome separation (GO:1905818)
